Organism: Homo sapiens
Source: Harmonizome dataset GeneRIF Biological Term Annotations
Set type: biological term
Association: gene-biological term associations from literature-supported statements describing functions of genes
Measurement: association by literature curation

Genes (72):
- ABCC8 (ATP binding cassette subfamily C member 8)
- ACTC1 (actin alpha cardiac muscle 1)
- ACTN4 (actinin alpha 4)
- ADAR (adenosine deaminase RNA specific)
- ALPL (alkaline phosphatase, biomineralization associated)
- ANKH (ANKH inorganic pyrophosphate transport regulator)
- APC (APC regulator of Wnt signaling pathway)
- BRCA1 (BRCA1 DNA repair associated)
- BRCA2 (BRCA2 DNA repair associated)
- CHRNA1 (cholinergic receptor nicotinic alpha 1 subunit)
- CLCN1 (chloride voltage-gated channel 1)
- COMP (cartilage oligomeric matrix protein)
- CST3 (cystatin C)
- CYP11B1 (cytochrome P450 family 11 subfamily B member 1)
- CYP11B2 (cytochrome P450 family 11 subfamily B member 2)
- EVC2 (EvC ciliary complex subunit 2)
- F12 (coagulation factor XII)
- FAS (Fas cell surface death receptor)
- FBN2 (fibrillin 2)
- FGG (fibrinogen gamma chain)
- GJB2 (gap junction protein beta 2)
- GLB1 (galactosidase beta 1)
- H19 (H19 imprinted maternally expressed transcript)
- HBB (hemoglobin subunit beta)
- HBG2 (hemoglobin subunit gamma 2)
- HERC5 (HECT and RLD domain containing E3 ubiquitin protein ligase 5)
- HLA-DQB1 (major histocompatibility complex, class II, DQ beta 1)
- HNF1B (HNF1 homeobox B)
- HOXB3 (homeobox B3)
- HOXD3 (homeobox D3)
- HRAS (HRas proto-oncogene, GTPase)
- IGF2 (insulin like growth factor 2)
- IL10RB (interleukin 10 receptor subunit beta)
- INF2 (inverted formin 2)
- INS (insulin)
- IRF6 (interferon regulatory factor 6)
- KCNJ11 (potassium inwardly rectifying channel subfamily J member 11)
- KIT (KIT proto-oncogene, receptor tyrosine kinase)
- LMX1B (LIM homeobox transcription factor 1 beta)
- LRRK2 (leucine rich repeat kinase 2)
- MFN2 (mitofusin 2)
- MYH9 (myosin heavy chain 9)
- NKX2-1 (NK2 homeobox 1)
- NPM1 (nucleophosmin 1)
- PHOX2B (paired like homeobox 2B)
- PITX2 (paired like homeodomain 2)
- PMP22 (peripheral myelin protein 22)
- PROCR (protein C receptor)
- PTPN11 (protein tyrosine phosphatase non-receptor type 11)
- RB1 (RB transcriptional corepressor 1)
- RET (ret proto-oncogene)
- ROR2 (ROR family WNT receptor 2)
- RUNX1 (RUNX family transcription factor 1)
- SCN1A (sodium voltage-gated channel alpha subunit 1)
- SCN9A (sodium voltage-gated channel alpha subunit 9)
- SGCE (sarcoglycan epsilon)
- SLC40A1 (solute carrier family 40 member 1)
- SPG11 (SPG11 vesicle trafficking associated, spatacsin)
- SPINK1 (serine peptidase inhibitor Kazal type 1)
- SRY (sex determining region Y)
- SYK (spleen associated tyrosine kinase)
- TGFB1 (transforming growth factor beta 1)
- TGFBR2 (transforming growth factor beta receptor 2)
- THRA (thyroid hormone receptor alpha)
- TMC6 (transmembrane channel like 6)
- TMC8 (transmembrane channel like 8)
- TNFRSF1A (TNF receptor superfamily member 1A)
- TRPS1 (transcriptional repressor GATA binding 1)
- TTR (transthyretin)
- UGT1A (UDP glucuronosyltransferase family 1 member A complex locus)
- WFS1 (wolframin ER transmembrane glycoprotein)
- YWHAE (tyrosine 3-monooxygenase/tryptophan 5-monooxygenase activation protein epsilon)

Set: father
